Facial grimacing
Homo sapiens, DisGeNET, all sources

UMLS: C0234853
Class: Finding

Score 0.1 to 0.3 (10):
- CREBBP (CREB binding lysine acetyltransferase)
- EP300 (EP300 lysine acetyltransferase)
- GLI3 (GLI family zinc finger 3)
- MECP2 (methyl-CpG binding protein 2)
- ATXN8OS (ATXN8 opposite strand lncRNA)
- CDK13 (cyclin dependent kinase 13)
- PNKD (PNKD metallo-beta-lactamase domain containing)
- GATAD2B (GATA zinc finger domain containing 2B)
- PANK2 (pantothenate kinase 2)
- ATXN8 (ataxin 8)
